# gastrointestinal stromal tumor

Organism: Danio rerio
Source: Alliance of Genome Resources disease annotations
Evidence codes: IEA electronic annotation

All tumors in the GASTROINTESTINAL TRACT arising from mesenchymal cells (MESODERM) except those of smooth muscle cells (LEIOMYOMA) or Schwann cells (SCHWANNOMA).

Associated genes (22):
- braf (B-Raf proto-oncogene, serine/threonine kinase): implicated via orthology, IEA based on Braf (Mmu)
- sdhc (succinate dehydrogenase complex, subunit C, integral membrane protein): implicated via orthology, IEA based on SDHC (Hsa)
- nf2a (NF2, moesin-ezrin-radixin like (MERLIN) tumor suppressor a): implicated via orthology, IEA based on NF2 (Hsa)
- kitb (KIT proto-oncogene, receptor tyrosine kinase b): implicated via orthology, IEA based on KIT (Hsa); IEA based on KIT (Hsa), Kit (Mmu)
- slco1e1 (solute carrier organic anion transporter family, member 1E1): implicated via orthology, IEA based on SLCO1B3 (Hsa)
- sdha (succinate dehydrogenase complex, subunit A, flavoprotein (Fp)): implicated via orthology, IEA based on SDH1 (Sce)
- tert (telomerase reverse transcriptase): implicated via orthology, IEA based on TERT (Hsa)
- slco1f2 (solute carrier organic anion transporter family, member 1F2): implicated via orthology, IEA based on SLCO1B3 (Hsa)
- kita (KIT proto-oncogene, receptor tyrosine kinase a): implicated via orthology, IEA based on KIT (Hsa); IEA based on KIT (Hsa), Kit (Mmu)
- bag6 (BAG cochaperone 6): marker via orthology, IEA based on BAG6 (Hsa)
- slco1f1 (solute carrier organic anion transporter family, member 1F1): implicated via orthology, IEA based on SLCO1B3 (Hsa)
- stim1b (stromal interaction molecule 1b): implicated via orthology, IEA based on STIM1 (Hsa)
- shha (sonic hedgehog signaling molecule a): marker via orthology, IEA based on SHH (Hsa)
- csf1rb (colony stimulating factor 1 receptor, b): implicated via orthology, IEA based on CSF1R (Hsa)
- setd2 (SET domain containing 2, histone lysine methyltransferase): implicated via orthology, IEA based on SETD2 (Hsa)
- shhb (sonic hedgehog signaling molecule b): marker via orthology, IEA based on SHH (Hsa)
- csf1ra (colony stimulating factor 1 receptor, a): implicated via orthology, IEA based on CSF1R (Hsa)
- sdhb (succinate dehydrogenase complex, subunit B, iron sulfur (Ip)): implicated via orthology, IEA based on SDHB (Hsa)
- slco1d1 (solute carrier organic anion transporter family, member 1D1): implicated via orthology, IEA based on SLCO1B3 (Hsa)
- bag6l (BCL2 associated athanogene 6, like): marker via orthology, IEA based on BAG6 (Hsa)
- stim1a (stromal interaction molecule 1a): implicated via orthology, IEA based on STIM1 (Hsa)
- nf2b (NF2, moesin-ezrin-radixin like (MERLIN) tumor suppressor b): implicated via orthology, IEA based on NF2 (Hsa)

Further genes annotated to more specific terms (2):
sdhdb, sdhda

Identifier: DOID:9253
Synonyms: GANT; gastrointestinal stromal neoplasm; gastrointestinal stromal neoplasms; Gastrointestinal Stromal Sarcoma; gastrointestinal stromal tumors; gastrointestinal stromal tumour
Parent terms: is a gastrointestinal system cancer; is a Connective Tissue Neoplasms; is a Gastrointestinal Neoplasms
Child terms with annotated genes: Carney-Stratakis syndrome (4)
